# WTIP

Organism: Homo sapiens
Source: miEAA, NPInter mature

microRNAs (2):
hsa-miR-100-5p, hsa-miR-615-3p
